Gene list: regulation of astrocyte differentiation
Species: Homo sapiens
Database: Harmonizome dataset GO Biological Process Annotations 2023
Description: Any process that modulates the frequency, rate or extent of astrocyte differentiation. (Gene Ontology, GO_0048710)
Link: http://amigo.geneontology.org/amigo/term/GO_0048710
Set type: biological process
Association: gene-biological process associations from curated gene annotations
Measurement: association by literature curation

Genes (12):
BIN1 BMP2 CLCF1 EPHA4 F2 HES1 HES5 ID2 IL6 NOG NOTCH1 SERPINE2
